Organism: Homo sapiens
Source: Rat Genome Database disease ontology annotations
Evidence codes: EXP inferred from experiment; IAGP association of genotype and phenotype

Genes annotated directly (1):
- ACAD8 (acyl-CoA dehydrogenase family member 8): EXP from CTD; IAGP from ClinVar; IAGP from OMIM; 10 more

Disease: Isobutyryl-CoA Dehydrogenase Deficiency
Identifier: DOID:9004345
Synonyms: ACAD8 deficiency; Acyl-CoA dehydrogenase family, member 8, deficiency of; deficiency of isobutyryl-CoA dehydrogenase; IBDD; IBD DEFICIENCY; isobutyryl-coenzyme A dehydrogenase deficiency
Parent terms: is a amino acid metabolic disorder
